microRNA set: blood coagulation, fibrin clot formation (GO:0072378)
Species: Mus musculus
Database: miEAA, GO Annotations indirect mature

microRNAs (15):
- mmu-miR-148a-3p
- mmu-miR-148b-3p
- mmu-miR-149-5p
- mmu-miR-152-3p
- mmu-miR-155-5p
- mmu-miR-17-5p
- mmu-miR-1894-5p
- mmu-miR-1960
- mmu-miR-223-3p
- mmu-miR-329-3p
- mmu-miR-362-3p
- mmu-miR-381-3p
- mmu-miR-539-3p
- mmu-miR-590-3p
- mmu-miR-677-5p
